# NIK/NF-kappaB signaling (GO:0038061)

Organism: Mus musculus
Source: miEAA, GO Annotations indirect mature

microRNAs (74):
- mmu-miR-466p-5p
- mmu-miR-124-5p
- mmu-miR-466e-5p
- mmu-miR-136-5p
- mmu-miR-466n-5p
- mmu-miR-3473c
- mmu-miR-30b-5p
- mmu-miR-9-5p
- mmu-miR-467g
- mmu-miR-466d-5p
- mmu-miR-466a-3p
- mmu-miR-1198-5p
- mmu-miR-532-3p
- mmu-miR-466a-5p
- mmu-miR-155-5p
- mmu-miR-466l-5p
- mmu-miR-343
- mmu-miR-140-5p
- mmu-miR-297b-5p
- mmu-miR-1188-5p
- mmu-miR-30c-5p
- mmu-miR-297b-3p
- mmu-miR-30d-5p
- mmu-miR-511-3p
- mmu-miR-466g
- mmu-miR-876-3p
- mmu-miR-101a-3p
- mmu-miR-669m-5p
- mmu-miR-29b-1-5p
- mmu-miR-5126
- mmu-miR-466k
- mmu-miR-466d-3p
- mmu-miR-30e-5p
- mmu-miR-124-3p
- mmu-miR-675-3p
- mmu-let-7b-5p
- mmu-miR-214-3p
- mmu-miR-1894-5p
- mmu-miR-15a-5p
- mmu-miR-466n-3p
- mmu-miR-362-5p
- mmu-miR-324-3p
- mmu-miR-669f-3p
- mmu-miR-541-5p
- mmu-miR-669m-3p
- mmu-miR-182-5p
- mmu-miR-146b-5p
- mmu-miR-466l-3p
- mmu-miR-466i-5p
- mmu-miR-466q
- mmu-miR-297c-5p
- mmu-miR-466m-5p
- mmu-miR-199a-3p
- mmu-miR-150-5p
- mmu-miR-181a-5p
- mmu-miR-188-3p
- mmu-miR-3057-3p
- mmu-miR-5127
- mmu-miR-384-5p
- mmu-miR-149-5p
- mmu-miR-466h-5p
- mmu-miR-291b-3p
- mmu-miR-466e-3p
- mmu-miR-329-3p
- mmu-miR-466i-3p
- mmu-miR-342-5p
- mmu-miR-146a-5p
- mmu-miR-362-3p
- mmu-miR-30a-5p
- mmu-miR-1912-3p
- mmu-miR-1187
- mmu-miR-709
- mmu-miR-297a-5p
- mmu-miR-466j
